Disease: X-linked dystonia-parkinsonism
Species: Drosophila melanogaster
Database: Alliance of Genome Resources disease annotations
Description: A focal dystonia that is characterized by parkinsonism that is frequently accompanied by focal dystonia and progresses to generalized dystonia that has material basis in X-linked recessive inheritance of SVA retrotransposon insertion in the intron of the TATA-box binding protein associated factor 1 gene (TAF1) on chromosome Xq13.1.
Identifier: DOID:0090057
Synonyms: DYT3; Lubag; Lubag Syndrome; Torsion Dystonia-Parkinsonism, Filipino Type; XDP; X-Linked Dystonia-Parkinsonism Syndrome
Parent terms: is a focal dystonia; is a X-linked recessive disease
Evidence codes: IEA electronic annotation

Associated genes (1):
- Taf1 (TBP-associated factor 1): implicated via orthology, IEA based on TAF1 (Hsa)
